Organism: Homo sapiens
Source: ChEA3, Enrichr query co-occurrence library
Content: the 300 genes that most often appear with the factor in gene lists submitted for enrichment analysis

Co-occurring genes (299):
HOXA9, HOXA5, HOXA7, HOXA11, FOS, NCOA3, EGR1, HOXA3, BHLHE40, HOXC6, CCND1, CDKN1A, HMGA2, MYC, AURKB, PPARG, CDKN2A, JUN, CEBPA, TFAP2A, HOXC10, SOX4, HOOK2, HOXA13, PXDN,
HOXB7, FOSL1, HOXC9, SMAD3, BCL2, HOXB6, COL1A1, BMP4, SOCS2, FOXC1, CYP1B1, MEIS1, DDR2, GATD3, IGFBP3, CEBPD, GATA2, RGS2, MEST, HOXC8, HOXD10, FHL2, NR2F2, ETS1, GATA3,
HOXC4, HOXB3, HOXA4, DDIT4, HOXB5, TBX2, DLEC1, ID2, HOXA2, GHR, TGFBR2, CCL2, TWIST1, HOXD8, KLF4, MYL9, LOXL1, PITX1, SOX9, TINAGL1, PTP4A3, CXCR4, TNC, TIMP2, SIX1,
HOXA6, PTGS2, COL5A1, RUNX2, LRIG1, MEIS2, CCND2, MMP2, CXCL10, ZFP36, CDK6, BAMBI, CCN1, HOXB9, STAT1, HOXA1, DUSP4, MECOM, IER3, SNAI2, ICAM1, SGK1, S100A4, PLK1, OSER1,
PSMB8, CXCL2, SERPINE1, WNT5A, CCN2, HHAT, GNAS, SERPINB8, HTRA1, RUNX1, TGFBI, CCNA2, HOXB2, EDN1, CXXC1, TPM1, PDGFRA, EGFR, FZD1, CDC20, CDC25A, FANCA, PITX2, COL4A1, HMOX1,
THBS1, HOXD11, MSX1, IGFBP5, SMAD7, PRRX1, GADD45A, FOXD1, TXNIP, TSC22D3, HOXD9, CCNE2, PDGFA, MMP9, COL1A2, FGFR1, LOXL2, GADD45B, EMP1, PLAU, PMAIP1, MYLK, SATB1, VIM, PCDHB16,
PLAGL1, SOAT2, GNAI1, DUSP6, NRIP1, VSIG2, NPRL3, GATA6, COL3A1, CXCL12, MME, TRIB3, CAV1, CDH15, SOX2, APOE, FN1, SERPINE2, ELOVL6, MEF2C, FBN2, E2F2, HSPB1, CELSR1, CAVIN1,
TRIB1, ATF3, ADAMTS1, FADS1, VCAN, CD44, ZEB2, CPA4, GLI2, BIRC5, INSIG1, IGF1R, NR2F1, PLA2G4A, EFNB2, PRKCH, EFNA2, EBF1, FLNC, MAFB, FOSL2, IGFBP7, NR3C1, FGFR2, ADM,
COL4A2, MYB, GRB10, GDF15, CHAC1, KIF20A, ACTA2, FYN, APP, CREB5, ARL4C, LPAR1, SHOX2, EGR2, TGM2, LOX, CDKN1B, VEGFA, ANXA1, NFIA, CTDSP2, TGFB3, CDKN2B, TIMP3, DUSP12,
CSRP1, ID1, NUSAP1, NFIX, MYBL2, ZMIZ1, FZD9, POLR2D, TUBB6, P4HA2, SPARC, IGF2BP3, HOXB4, ADAM12, NRN1, FSTL1, PDLIM1, IRS1, TBX15, ID3, IRX3, HOXB8, ZIC2, NRP1, SPRED2,
FST, SORBS3, DKK1, PKN1, TGFBR3, IGF2, TIAM1, CA2, GJA1, PPIC, EPRS1, FOXO1, COL2A1, FBN1, CHEK2, LIF, OSR2, SLIT2, NNMT, PIK3R1, LEF1, SMAD6, GPX3, TCF7L2, PTX3,
SNCA, ALDH1A2, IGFBP4, CDH11, ZBTB16, SRC, DLX1, CDKN1C, FZR1, TAGLN, VDR, BTG2, TGFB2, MELTF, MLF2, CFH, ALDOC, TFPI, NUPR1, TWIST2, ZFHX4, HOOK1, ERRFI1, H19

Transcription factor: HOXA10 (homeobox A10)
